Compound: beta-D-Mannose
Species: Homo sapiens
Database: DSigDB
Evidence: Therapeutic Target Database

Inhibitor (4):
BCHE, CA14, PTGS1, RHO
